PKNOX1 (PBX/knotted 1 homeobox 1) (part 2 of 4)
Homo sapiens, GTRD 20.06

Method: at least one ChIP-seq meta-cluster of the factor in the promoter, -1000 to +100 bp from the transcription start site

Bound genes, continued:
ENSG00000255518, FERMT3, RBM4, ENSG00000233626, LOC105371824, MCF2L2, ATAD3C, PAPPA, MAP1S, AC082651.4, RRS1, CCNJ, LOC105372430, MTSS1, FBXL12, IFIH1, ENSG00000232202, ENSG00000260005, SIL1, ZNF333, ARL6IP6, ZNF461, KANSL1, LGALS8-AS1, GALNT1,
HNRNPUL1, THYN1, TEDC1, NECTIN2, ZNF768, DCAF7, TYW1, NDUFS1, CEP57, SLC25A29, NDUFA2, APEH, DDOST, CYP51A1, CACNB1, HSD52, ASXL1, MMP26, ZNF441, SYS1, BRAT1, IRAK1BP1, MIR4729, DCDC2B, MVB12A,
IL17RC, COPZ1, SLC43A1, PLEKHM1, MKS1, TFF1, AURKAIP1, ATP1B2, PIP4P1, NDUFB11, PHF23, RNU6-169P, COX17, SLC9A5, BUB1, AC103724.3, KLK2, DHX36, ENSG00000271888, AL365436.2, ATP5MC2, ENSG00000206828, GRB2, SF3B3, AL138885.2,
TRAJ14, NXPE3, ESPL1, CA1, TPT1P3, POLD4, ZFP30, CS, VEPH1, PCNX4, THADA, ENSG00000283451, POLR3A, RMI1, RNU6-797P, BUB1B, ENSG00000283138, STYXL1, ENSG00000267322, CYP3A5, STT3B, AC104985.1, AC099508.1, PPP2R5E, GLIPR1L1,
PBX3, PLEKHA4, COL9A2, ECH1, ZNF724, AC011005.4, STXBP4, CPT2, LOC100419073, TMPRSS11F, LIPH, PITX1-AS1, PPP1R15B, BEND4, BRMS1, TSPAN13, RER1, RDH11, MASP1, RFX5, VEZF1, RRBP1, TCEAL9, RPS24, ENSG00000220804,
AC011473.3, HDAC4-AS1, ENSG00000130703, ENSG00000244283, ENSG00000253954, GOLGA3, PDGFRB, RASSF5, TBCEL, ELOA-AS1, ORC3, LRRC27, STAG3L4, SYNGR3, PDIA4, HPS5, ZNF658, DAGLB, ANKLE2, FHOD1, IP6K2, TYSND1, ENSG00000261423, USP34, MRPL18,
GRB10, CDK5R2, RPS6KA3, TBC1D19, KIAA2013, SENP2, L3MBTL2, TOP3B, AKAP17A, SEPTIN7, GIPR, SCARF1, ADGRG7, MGAT2, HCFC1R1, ANKZF1, HDAC4, KRTAP19-1, MMUT, ENSG00000261002, TMEM160, TBX4, AC017083.1, ANKRD9, VSIR,
SNORA17B, FCRLA, NDUFAB1, PIK3R3, LGALS8, NOL4, PRDM9, LINC01960, BYSL, CEP68, ENSG00000224701, SEPTIN7P11, SLC25A33, ERVV-2, POMT2, STX18-AS1, FAM193A, CACNA1G, IPPK, NTMT1, PROSER3, HSPE1, ENSG00000280571, ATP13A3, STARD6,
ADISSP, ENSG00000152926, TMEM198, NUP155, ENSG00000241621, SMIM12, DEPP1, SH2D2A, CDIP1, TP53, NAA35, ATP6V0D1-DT, CPVL, NDUFB1, DDX39A, USP25, VDAC3, USF2, AL139288.1, FGFR1, STARD7, ENSG00000232912, CXXC1, ENSG00000279320, LINC01298,
RNU6-360P, MRPS30-DT, DACT3, DNHD1, RAB5B, BLOC1S5-TXNDC5, COMP, SLC52A3, RNU2-23P, RPS14, UCKL1, SLC1A3-AS1, TM2D3, SNX30, POGLUT3, TSPEAR-AS1, ZNF490, ALOXE3, CTNNA3, ENSG00000231471, BCLAF1, TMEM114, EARS2, ENSG00000248121, PIGM,
LINC01778, AC099554.1, PIAS4, POU3F1, HEBP1, AC027288.1, TUSC2, FANCM, TSC22D4, SPMIP8, ENSG00000278952, NFAT5, RBM46, FAM131C, ENSG00000269145, AIRIM, POMP, ASAP1, STAT3, MIR5191, ENSG00000256151, ENSG00000272617, ETS1, RUNX1T1, KLHDC3,
ENSG00000281676, AC018653.3, AC027279.2, MIR3646, NRXN3, TFAP2A, ARF3, AC013724.1, RDUR, ANKRD62, CUX1, BLZF1, BRAP, SNUPN, MAP2K7, GNL3L, AC004917.1, LTO1, ENSG00000250061, TCF3, TPD52L2, TASOR, CDKN2AIP, LOC124900562, CALHM3,
CPT1C, LOC102723324, CALD1, PEX16, ZNF655, PDCL3, FXR2, RAB5IF, GALE, NAIF1, ACAP2, NECAP2, PKDCC, ARHGEF37, SLEAR, KBTBD4, NDUFB2, LINC00877, DENND4A, SPATC1L, PRPF40B, EXOSC1, ELF3, IFNG-AS1, PMF1-BGLAP,
ZNF561, PTPRF, NUFIP2, KRT18P12, EPHA4, ANKRD42-DT, AC126696.1, APPL1, DOCK10, LINC01435, FCER1A, HES6, MTMR4, PLAGL1, KEAP1, SDHC, PML, ZNF730, FKBP2, RNU6-481P, STAT6, ESS2, CCDC137, AC090607.5, CNNM4,
ENSG00000214289, CHPF, CLPTM1L, XPOT, KRTCAP3, ITGB1-DT, LMLN, INPP5B, RNF144B, ELL3, APBB2, SMAD5, ATP5F1E, PPM1B, MARCHF10-DT, SLC22A14, BCL9L, AC010198.1, SCARNA16, DAP-DT, CYSRT1, AQR, GPR89P, NUP85, FIGNL2-DT,
JMJD4, CACNA1A, MEA1, ENSG00000279753, LYPD6B, AL121761.1, ENSG00000236269, AC093074.1, IFT52, DNAAF8, NGDN, TOMM7, TBC1D10A, ACTMAP, SYTL1, GSK3A, KRTAP10-1, BAD, SLC39A7, NLRX1, AL023881.1, VRK2, TLX1NB, REV1, ST20,
SRP19, SLC44A1, DDX18, PTPN11, ENSG00000233547, VANGL1, CCDC74A, ENSG00000268400, LOC124904634, IDH3A, FSAF1, UACA, AC103591.3, CDH24, SEC24B, GSPT1, AC005355.1, CEP78, INPP4A, SEC61G, RNPC3-DT, RAD21, PAX9, MAFA, SLC44A2,
CCDC191, POM121L2, AL356289.1, COG3, PPP1R12A, CFDP1, SMIM26, LITAF, ENSG00000225808, RPS6P17, AC083880.1, CRK, GRM4, AL365295.1, ENSG00000226043, ENSG00000267001, VSTM2L, TMEM9B, FAM111B, SYT1, CDK2AP2, URI1, LIN54, DUS1L, ENSG00000267059,
VAPA, CRACDL, TBCK, AARS1, ANKMY2, BLOC1S1, ATP5F1BP1, TFR2, PRIM2, PMS1, TUBA1C, CDK4, PTOV1-AS1, UPF1, ENSG00000235363, SHPK, HAVCR1, RAB33B, SCUBE1-AS1, SGIP1, ALG14, ZNF385D-AS2, LOC100419928, C15orf62, AL583810.3,
WDFY1, INHBA-AS1, KLHL2, RNF13, VPS37C, ZNF418, AC068389.2, RPS27AP4, ARHGAP27, CCDC47, CETN2, LINC01572, IQCF2, DCXR, ANKRD36B, LINC01547, SNTB2, HOTAIRM1, SERPINI1, SETD9, LINC01206, ENSG00000234193, DNMT3B, TTC33, TNNI3,
ENSG00000253535, ANO8, ERC2-IT1, AC010205.1, VTRNA1-2, DNAJC24, ARPC5, ENSG00000266373, SLC60A1, TUBA3GP, LRRC8A, DNAL4, ERCC6L2, MTREX, FNIP1, ZBED11, MARCHF3, TMEM128, DIAPH3, ENSG00000234204, LINC02236, KLK10, AL161937.1, LATS2, COG4,
RPL13AP12, GPT2, MIR3195, COX6B1, ENSG00000235062, ENSG00000196096, GBGT1, SNED1, DDIT4, SRSF1, ENSG00000273356, EDRF1, PIGA, ZNF638, TMEM165, CPLANE1, ANKHD1-DT, LETM2, TSPYL4, AC245052.1, BMAL1, SLC20A1, DLST, ZNF341, RN7SKP179,
KCNJ11, GPR39, AL020996.3, NXN, ENSG00000273025, NOCT, RALB, UBE2R2-AS1, STK33, ENSG00000259609, CNIH4, ENSG00000282827, SAXO5, CSTPP1, BRIP1, PLSCR3, DIAPH1, GLT8D2, HRCT1, TRIM34, LINC00254, ACY1, PIF1, EP400P1, CREB1,
LOC124903956, SPPL2B, IPO13, PIGZ, FAXDC2, TPM2, C10orf143, EIF4EBP2, PLA2G4F, B2M, ESYT1, FAABTP, HPS3, ZNF791, TMBIM1, TCEAL8, MIR548AU, GRK3, IQUB, ABCA17P, DYNC2H1, H2AC15, NMRAL1, GRIK1-AS3, DPH1,
MAP3K13, THAP4, LINC01090, DCAF16, SH2D3A, ENSG00000278953, UNC5C, AL137856.1, AC116036.2, PWP1, ZNF154, PDK1, TCIRG1, TRMU, TFRC, BLOC1S6, HS1BP3-IT1, LSM4, RAB8B, SWSAP1, AL049597.2, SLC12A8, ENSG00000226580, ENSG00000235354, BAZ1B,
CYREN, ARF6, DLGAP4-AS1, ENSG00000258982, OTOG, RNF185, FLJ40194, TSPAN33, RCHY1, BAALC, LZIC, SPTBN4, CTR9, APOL3, RSL1D1, ANAPC16, ENSG00000257723, ENSG00000257718, MAP3K11, TYW2, MRPS27, EEF1A1P28, AC011498.1, PDE11A, RAPGEF1,
LINC01095, COQ6, PTCH2, ATXN7L1, ATP6V1D, SLAMF6, BFSP1, AL135878.1, RPL14, RNU6-1196P, PARP11, SIVA1, VMAC, SYNGR4, DPH3, SNAP29, CHP1, TMUB1, IBA57, ENTPD7, CIMAP3, HYCC2, BTLA, C19orf38, ENSG00000267475,
NAV2, CIAPIN1, EYA4, PLEKHB1, WT1, LINC01275, CHLSN, CENPK, SDF2, C6orf62, PRKCI, ENSG00000278862, RNY4P20, SLC29A1, RDH13, ZNF343, TMEM248, PATZ1, COPA, TNS2-AS1, ENSG00000260657, CCNG2, KLF14, GPR158, AL596244.1,
DUSP10, ATG2A, CRYBG2, GNE, PCGF3-AS1, TMEM161A, RBM5, ENSG00000234391, SLC30A1, ENSG00000283635, ENSG00000277922, CARS1, HM13, AP005137.2, ZNF586, AC091965.1, ZIC4, RNVU1-21, LOC100507250, RIN3, ENSG00000260828, ADAM5, SRGAP2C, ME2, AC019254.1,
RN7SKP168, MIR3155A, KRT78, APOBEC3F, PYCR2, AC080013.3, TSC22D1, MAP3K7, XKR6, LOC124904048, IL5, SPTBN1, ZNF700, ENSG00000273512, RAP2A, ZHX1-C8orf76, GSE1, AL023803.3, ANKRD11, TMEM243, EIF1B, PER1, CNTROB, HNRNPA3, MRPL55,
LMBR1L, SACK1G, PDCD6, THOC6, WDR75, DGCR8, ITGB5, TES, ABCA7, NDUFAF4, NRDE2, VIRMA-DT, CACNG6, ZNF599, ENSG00000236380, ADGRG5, ISG20L2, TBC1D8, SAP30BP, PABPN1, NQO2, CT45A10, SUMO1, LY6E, HDAC11-AS1,
ENSG00000270249, NDUFAF8, CEP89, TOB1, RNF34, DDHD2, AC004147.1, CEACAM19, AC005614.1, MRM3, RNASET2, STIP1, LTB4R, NDUFA5P3, GSTZ1, EPS15, C1orf35, LIAS, NISCH, U8, PHF14, EMSY, ZNF844, AFMID, CIDEB,
FBXO36, TBC1D1, AL356387.1, RNASEH1, C8orf33, ELMO1, JPT1, RBM18, SENP8, ITFG1, POLR2K, RNA5SP82, ZFC3H1, CTNNAL1, ENSG00000229862, ENSG00000278395, ENSG00000231827, MGAT5, ZNF706, CASP10, ABHD1, RNA5SP20, TUBG1, ARID3A, SPATA24,
ZNF497, LINC00661, GPR6, CLN6, PSMB10, ARRDC1, GPR180, FBXO34, MFSD6, TMEM134, TIAF1, KMO, AL353803.4, ZRANB3, ZNF28, ZZZ3, NOS3, PRKAR2B, ZNF324B, ZNF852, XIAP, ZMYND11, PTPN4, SNX25, CLTC,
CCDC74B, KEL, SPAG4, EIF3H, BRWD1, SEC63, AL161640.1, AF111169.2, PAIP2B, CSTF3-DT, NARF-AS2, RN7SL823P, CCNL2, RPL7P45, BTF3P14, DSCAM-AS1, LINC01619, HADH, DRG2, ZBTB43, DUSP13B, LSM3, RTEL1, ANO3, SLC35A2,
NAPSB, PRKCH, TMEM232, ENSG00000229766, EFNA3, ENSG00000267335, AC011611.2, POLR3C, ARRDC3-AS1, AC125421.1, ZNF571, LINC02541, SIN3A, NFKB2, MCEE, PPP2CB, ZNF555, LINC02909, DYRK1B, POLI, ZNF670, ENSG00000279368, ENSG00000253228, NDUFB4, ENSG00000277694,
MMEL1, ERCC8, PITX3, LMBRD1, CASS4, ELMOD2, AKR1B15, KANSL2, ENSG00000279306, PANO1, PSMD10, SDCBP2, AC106739.1, ORC4, DCAF1, SNHG15, HBA1, B3GAT3, NACAD, ZNF106, VIT, DAPK3, AC024361.3, CCDC137P1, MIR184,
DYNLL1, ENSG00000100101, GPX4, ENSG00000264538, PDZD2, ENG, AC011700.1, FHL1P1, CCDC91, KRT15, PSMB1, ST3GAL4, SPDYC, UBL5, ENSG00000244239, KLF6, RRAGB, SEC61A1, GDAP2, ENSG00000235010, TGS1, ANTKMT, FBXO31, ZEB1, NOP9,
ARHGEF4, TBC1D3P7, EAPP, UTP14A, VEGFA, MAZ, ENSG00000267314, RNU6-920P, PSMG3, C16orf95-DT, SLC25A45, AF129075.2, TMEM60, ENSG00000258582, RHPN2, CARD14, RNVU1-23, ADRM1, MGRN1, HMGN3, GCDH, CYB5R5, AC051619.8, RUSC1, ENSG00000233225,
SNORA44, ELL, NAA80, FLOT1, MPZL1, CDK11B, RNU11, CFAP276, CCDC183, PQBP1, SNORD104, DCUN1D2, CLUHP3, NUP50, TMCO6, SAP30-DT, SLC4A8-AS1, CPEB4, ANKRD28, NOL3, WARS2, CST6, AC108136.1, AC020978.5, MIR6509,
SLC36A3, CC2D1A, METTL17, IWS1, ELMOD3, IGDCC4, KIF23-AS1, ADGRG1, AACS, LYPLAL1, LOC100533679, ROGDI, AK5, ENSG00000203761, LOC105379109, NABP2, TMEM65, ERI3, STOX2, DZIP1, POLA2, KIF20B, GPR137C, GLTC1, UBXN2A,
TOP2B, UAP1L1, SCN7A, ZSCAN18, ZNF280A, AL392046.1, STAG3, ENSG00000224063, HUS1, ENSG00000234350, ENSG00000259316, BCL2, GABARAPL2, ZNF530, CACYBP, AZIN2, EIF4A3, TSTD2, IDH1, SEPTIN7-DT, ENSG00000234816, IFI30, CFAP144, DPM3, BAG2,
H4C2, ZNF799, ENSG00000229539, ARPC5L, AC084125.1, ZBTB8B, TCEA2, WDTC1, AC093083.1, HPX, PSMF1, FAM220A, NUDT2, ZNF276, ENSG00000216775, ZNF287, RPL27P3, ARLN, ENSG00000229582, DDIT3, SLC35A4, PCLAF, MYLK3, SNIP1, TTC23,
NCOA7, F7, ENSG00000254929, C2CD5, LCT-AS1, TPCN1, ANKRD13A, FMR1, RNF4, ENSG00000271298, NSRP1, PLA2G4B, CCNB1IP1, FLT3LG, AC134312.2, LINC02981, AP000821.1, RNASEK, MAP3K14, ENSG00000233908, TMC8, EPHA1-AS1, CTSS, CYLD-AS1, DGAT1,
PRKCE, RIPOR1, HIGD1A, PARD6B, ENSG00000280161, MAST2, DYNC1H1, ITFG2, PKHD1L1, EIF3A, ENSG00000214973, AC012409.1, LINC00906, VAMP3, SHLD1, LIMK1, ENSG00000217643, LINC02090, G6PC3, Z99774.1, ASB12, GAS6, AC127002.2, RNU2-17P, CFAP20DC,
R3HCC1, ZNF32, AC005618.1, ENSG00000254860, MPDZ, AL390816.2, ENSG00000236890, ANGEL2, MYO5B, AC233309.1, NKIRAS2, MRRF, LOC124900313, ZNF385B, RFT1, MINK1, SPRY4, S100A6, KCTD10, HINT3, CBX5, TMEM38A, TRIM28, TMEM184A, NOP10,
ITGB1BP1, PLCB2, ADAT3, PSME3, AC090587.2, ENSG00000226148, CSGALNACT1, FAM114A2, ACSBG2, SLC4A1, USH1G, AC007540.1, RBM45, MIR584, BANP, HCG15, HMGB2, SYNPO2L, AP2A1, AL359710.1, ATG4D, GTF2IP12, ENSG00000204055, GATA6-AS1, ARID1B,
SCAMP2, BAP1, ZMYM5, PARG, ENSG00000231920, SLC52A2, GPSM1, ENSG00000259687, LINC03234, NUDCD2, USF3, SHF, RRAS, CCDC90B, BCAN-AS2, EEIG1, AC125494.1, CDH13-AS2, ARL6IP1, SLC9B1, SNORD1B, PIGG, CNOT3, G3BP2, RNVU1-27,
ENSG00000277108, RBM27, FMO3, ARHGAP19-SLIT1, RNF40, PARD6G, CCT6P1, TRUB2, OTX1, DHX30, RBM8A, EIF4E1B, THAP2, ENSG00000237021, AC074212.1, COLGALT1, ZNF548, RPS17P6, AP001172.2, AC135782.3, ZC3H10, ENSG00000227398, RSPRY1, ENSG00000229486, MFN2,
ENSG00000268889, MRPL51, BRME1, PTPN7, ACCS, PDCD2, AC254633.1, RNU7-60P, AC091163.1, MIR4664, ENHO, AC100778.3, RANBP3, SFTPA2, ABCC1, SPATA33, MXD1, SLC25A11, NANS, EML2, ATAT1, LINC02392, AC008149.1, TMEM167B-DT, KSR2,
TVP23B, MSL3, F2RL3, ENSG00000267334, ENSG00000228404, LZTS1, NUP58, RPS15P2, PGLYRP2, GAD1, SEPTIN7P9, PPP2CA, MIA3, ENSG00000267321, CR1L, TLE6, SIGLECL1, CKMT2-AS1, ALDH9A1, NMNAT3, ZC3H8, C19orf47, ANKS1A, ZSWIM5, DNAAF5,
ADGRF5, CHMP2A, PREP, ENSG00000250600, PFKFB3-AS1, ENSG00000258876, LRCH4, LINC00426, KARS1, AP005329.3, PDXP, SPAG6, ENSG00000264150, PEX19, LMTK3, LTBP4, RAB2A, ENSG00000228639, AC093627.7, AP001062.2, ENSG00000217825, MIR2113HG, COL16A1, MEAK7, ANO1,
CDK16, C21orf58, LOC101927769, AATF, DLGAP5, TOMM40, MPV17L2, ENSG00000281311, TANGO2, VCPKMT, SEC62, TEF, ENSG00000281938, IRF1, SELENOF, HSD17B1-AS1, CD164, HSD17B8, ENSG00000140650, PABIR2, MAP4K2, AC079907.1, ZNF230, TIGD1, ENSG00000222448,
ENSG00000197182, CTIF, KCNQ1OT1, IRF8, MZF1, TUBB2B, ENSG00000181135, AL353622.2, CLN8-AS1, SYCE2, NMUR1, RPS12P7, OR10D3, EXOC4, DNM3, LOC646548, MIR210HG, DIS3, MIR550A2, CFAP97, GPS2, RBFA, AZIN1, MTPN, DNAJC8,
MAN1A1, ZNF619, HK2-DT, LOC284788, LAIR1, SYNCRIP, VAC14, ELF5, PPID, TOGARAM1, CRTC3-AS1, SNHG8, CDKN3, RPL22P19, CAST, FAS, AL691482.3, CFAP61, EIF6, PPP3CB-AS1, PCYOX1, RAD1, CCN1, MPLKIP, LINC01915,
YRDC, ASB8, PLA2G6, HNRNPK, LRRC75B, AASDH, AL136131.3, UBA5, XPNPEP1, ALDH3A2, ARMCX5-GPRASP2, HERC3, PNKD, TOGARAM2, WAC, ZNF71, GATAD2B, AAMDC, TSEN34, ENSG00000226247, BNIP3L, CCNB2, ST6GALNAC6, HOGA1, WDR83OS,
LCMT1-AS1, ATOSA, EGLN2, DNAJC12, FGFRL1, ACIN1, HERC1, LZTFL1, KASH5, GCA, ELK3, EWSR1, ENSG00000225885, DPCD, SCRIB, TRIB3, JADE3, PARS2, ENSG00000279744, SLC29A4, ELP2, PYY2, ELK4, AC022007.1, COX10,
HLA-A, DENND2C, MROCKI, LOC124903031, TSR2, ZBBX, APOLTP, CD53, ENSG00000263307, IGF2R, TXNDC12, EEA1, USP5, CFAP57, PDXK, EIF3F, EXOC3L4, POLR1E, CUL4B, AL137078.2, ENSG00000274430, CD101-AS1, ARVCF, THAP3, MEAF6,
CEP20, DNASE1L1, SLC25A36, ENSG00000273137, PRRT1, GNAO1, TLE2, LINC02367, PRH1, DBP, RNU7-116P, CLK2, KCNJ5-AS1, AP3D1, ENSG00000259467, RRAGC-DT, ZDHHC4, SCAT2, ZSCAN30, PSMB9, SGO2, RBM10, SF3B4, ANKMY1, GOPC,
PEX11A, STAMBPL1, CACNG8, OSBPL10, LOC124903416, ENSG00000260908, SLC39A13, PDHB, EXD1, MYO1C, ENSG00000260219, TTC7B, AC073263.2, TPI1P2, THBS2, ENSG00000182912, CCR5, CIROZ, COQ2, FAAP20, EPHB1, FBXO7, CFL1P1, ZNG1E, ITGA3,
SRP72, MOGS, NNT, AIMP2, BLOC1S3, KAT6B, ZNHIT3, SPAG5, MAU2, FRMD3, LINC00484, SHQ1, RNF20, AC010319.3, IER5L, ABCB9, CAND1, AP003419.2, JUNB, NADK, CTLA4, PGAP6, C10orf53, PABIR3, NCOR2,
AC023137.1, PPCDC, MAST3, ZNF780B, TLK1, ENSG00000273167, RAB11B, TCP11L2, DENND1C, OSGIN2, SCAND1, CYFIP2, SPINK5, DHCR7-DT, UFD1, KCNQ2, PHLDA3, KBTBD2, KLK11, ATF4, AC005280.1, FAM227A, ADAM9, UBA1, PCMT1,
ENSG00000274864, KCTD6, SLC16A2, PIK3R1, ELMO2, IRGQ, MEIOB, LOC105274304, GLRA3, RAB8A, GMIP, PC, AC020900.1, BLOC1S2, PTGES3L, MTR, RFESD, CNIH3, LINC00339, ASCC3, CIC, DENND3, SMAP2, ATP6V0B, DUSP23,
ARHGEF28, RPL23AP82, AL365273.1, ENSG00000232238, MDN1, ZNF880, GREM2, SNX32, LINC01676, POU2F2, ENSA, SLC12A5-AS1, PNO1, MIR3116-2, SLC25A5-AS1, FANCA, RFX1, RTEL1-TNFRSF6B, MED20, ACY3, RCC1, ENPP7P8, TFIP11-DT, AP000431.2, SLC4A1AP,
FAM185A, PFDN6, AP3M2, TNIP1, TMEM143, IKBKB-DT, PRICKLE2-AS3, AC004231.3, RGS9BP, ZNF419, DIRC3, IPO8, TDP1, MEX3A, AC074029.3, LOH12CR2, ZNF627, ARPC2, RPAIN, ENSG00000226220, COQ8A, MED7, ENSG00000255292, NTM, PRR3,
MED19, MBD1, TDRKH-AS1, NKAIN4, ENSG00000258529, FBXL18, CLPB, POU2AF1, SMG7-AS1, EIF4A1, POLL, IRF3, RABGAP1, ARHGAP19, KLF2P2, RHOQ, GPANK1, TRAPPC3, UBP1, ENSG00000237265, NR4A2, DNAJC27, ADORA2A, LINC02620, RCN3,
LIN37, ZNF433-AS1, LOC100422189, ZNF738, AL590385.1, FZD4, CCDC187, MEI1, ATG9A, LBX2, METTL3, ENSG00000215154, CCDC175, MRPL49, AMN1-AS1, ENSG00000213667, TAGAP, RBM33-DT, ZNF598, ENSG00000224614, SEPTIN9-DT, CEACAM7, RPF1, AZI2, SSBP4,
RPGRIP1, RSBN1L, RNY3, ANO6, OSBPL11, HSPA8, ZBTB25, ZNF263, PLS3, AL160291.1, SMIM13, PLPP6, SMOC1, AKR1C2, AC062015.1, OAT, KHSRP, SLC38A4-AS1, MTARC2, ZFHX4-AS1, ENSG00000234789, HEXIM1, C9orf78, NOMO2, DUSP19,
NUDT3, METTL8, DERL1, ANKRD11-AS2, AC110058.1, PHLPP1, GMNC, KLHL28, ENSG00000248578, PIGF, DNAJB12, ENSG00000249572, GSDMB, RNF19A, HAX1, TUBB, CHMP1B, SFR1, IFT46, PPP4R3B, SMIM10L2B, MEIS3, PLAU, LINC01456, HMGN5,
ENSG00000272894, CCDC28A-AS1, GMFB, SESN2, E2F7, RNA5SP490, TSC22D2, MZT2A, WEE2-AS1, WDR5B-DT, DNAI3, TMEM30A-DT, RNF187, OTUD3, SSBP3, LAMA3, RUVBL1, ENSG00000280129, TIMM9, HMGB1, GAB3, NAT14, IGHV3-74, UAP1, HOXC9,
AC079305.3, DCTN2, RIT1, TCTN2, MED21, CCDC82, EHMT1, ZC3HC1, PPTC7, ZZEF1, ARRB2, DAB2, RALGPS1, ENSG00000214826, BCAT1, MRPL53, AC022431.1, BTN2A3P, CUL2, SNRPN, BLCAP, DORIP1, ASTL, CKS2, KIAA0825,
CCNT1, SATB1, NOL4L-AS1, USP34-DT, FAM86JP, BRINP3-DT, ENSG00000248884, ENSG00000266527, ENSG00000261487, YIF1B, MED18, ENSG00000244300, ENSG00000217495, DAD1, AC092142.2, LINC01446, BARHL2, GABBR1, MZT1, NBPF12, AL109914.1, HIVEP2, EZR-AS1, AP002433.1, ATP5MK,
ZBTB38, TUBD1, HMGCR, ARHGEF6, ENSG00000256566, TSPAN1, AC087257.1, NEK2, P2RY1, ULBP3, NPHP4, LOC100129923, NTAN1, MTG2, RNU6-943P, AC106706.1, LINC01504, NIFK, DOT1L-AS1, STOM, AC123912.1, PBX4, TOMM22, MITF, H1-3,
ENSG00000278861, B9D1, C8orf34, DCTN1, TOR1A, GRHPR, SRC, ZNF446, BMPR1B, PGS1, BCL11A, LRATD1, MIR514A1, RNA5SP486, STOML1, ENSG00000254732, HMBOX1, ELP3, SNRPC, PUSL1, RORB, NELFB, MIR1284, RPS26, GRAMD2B,
MREG, ENSG00000253853, PCSK4, ENSG00000213016, CYP39A1, SMIM3, MYCBP2-AS1, KIFC2, DPAGT1, CLXN, ABITRAM, SLC4A5, PGPEP1, PRH1-PRR4, FPR1, TSC1, AKNA, CCNJL, CR559946.1, MIIP, SNORA41B, AL133410.1, WDCP, TSG101, RNF103-CHMP3,
AGAP2, PDCD10, ENGASE, ATP1A1, ARK2N, LINC01635, AC144831.1, PTGER1, ENSG00000258691, CEP55, STRAP, ENSG00000272994, MEF2C-AS1, NEMP1, RGSL1, C12orf60, PTCH1, SMG1P1, AL360157.1, PXN-AS1, ABCC3, ZNF257, AL158835.2, SRSF6, DAZAP2,
NSD1, RABEP1, ZNF821, MYO1B, USP53, TTC3, RN7SL108P, ENSG00000164393, RPF2, ZGRF1, LOC107986837, ANKHD1, MAB21L4, PRSS16, IQCK, SQSTM1, KIAA1217, SUN1, R3HDM2-DT, SNAPC1, ENSG00000273084, MIR3158-2, SOCS7, MAGI1, ZNF697,
C1orf54, DSP, ADGRF3, ENSG00000176700, AC104794.5, UNC93B1, HIVEP1, CDK5RAP3, MAPK1, ENSG00000214189, AC009133.2, ENSG00000283422, ZNF775, GP6, WAPL-DT, ENSG00000263063, BBS10, WDR5B, PLCXD2, TACR2, RNFT1, JOSD1, SGSM1, SLC38A12, ENSG00000231840,
TAF15, AP005264.4, PLAG1, RNU1-2, RNA5SP72, ANKRD42, COL5A1, ENSG00000230612, HYDIN, PAF1, DCLRE1B, RUMY2, CACNB2, HINFP, MGAT3-AS1, DCLRE1A, ADGRG3, ENSG00000260565, ATP8B3, AC011509.2, AL645939.4, ENSG00000258017, RNF19B, PFN4, ZNF408,
TBPL1, INSYN1, ZSWIM4, ITPA, VPS53, FBXO27, AC008763.1, AC107072.1, ENSG00000196085, TLCD3B, ATG4B, SNORD19, ERICH1, HCCS, ZNF25-DT, ATP5PF, SPEN-AS1, KCNRG, VPS26A, AC068418.1, AAR2, ABCA3, ZSWIM7, ACVR2A, STAG3L5P,
ENSG00000223734, PMF1, NDRG4, TIMMDC1, JUND, SPAG9, DNAJB1, ZNF860, CD27-AS1, BRD3, INKA2-AS1, ZC2HC1C, SNRPB, USP2, RPS25, LMO4, ADPRS, HACL1, CP, VMA22, RPS13, DAXX, STK17B, CGB7, CELF2,
ZFYVE19, AC103808.3, ALG11, TMCO1, ELOC, LOC101929756, ENSG00000233639, ENSG00000228323, MAGEA12, CBX8, LINC02139, PCSK6, KIRREL2, ANKRD16, NKTR, TAF6, ENSG00000183022, RAB11FIP3, ENSG00000255045, ITGAX, CYP4F3, PLD6, MIR4754, AC068898.1, BEGAIN,
SYT10, RTL6, AASS, SLC25A30, MIB2, MIR623, AC005100.1, ABLIM1, MDH1, TRIM55, AC092468.1, DNAAF9, AC103876.1, LIX1L, MAFK, B4GAT1, TNFAIP3, CDK5, SELENOP, AC079447.1, ENOPH1, KRT8P46, ERAP2, RALY, FCGRT,
ENSG00000228737, VWDE, UBE2Q1, ZNF714, TRBV20-1, FH, FDPS, PCDH18, GCHFR, ENSG00000233270, RALGAPB, SETDB2, ATL2, ZNF256, NCOA2, LAP3, AGPAT3, CORO6, TRAPPC10, GNG2, GTF3C2, MIR9-1HG, MRPL13, TMEM170B, ENSG00000253760,
ENSG00000279799, ZNF691, LOC107986277, TMEM42, DHX34, RNU6-742P, SLC25A25, VPS25, SNHG33, ENSG00000231207, DAAM1, PRDM11, SWI5, UBR3, SLC38A6, PIH1D2, AC027796.1, GPD2, DTX2P1-UPK3BP1-PMS2P11, LARP4, GALNT2, ENSG00000145391, GNAI2, ANAPC15, HOXC4,
EPG5, HSD17B7, PCBP3, ENSG00000064489, ATAD2B, LANCL2, H2AZ2, SAP130, PTPN1, LNC-LBCS, AC015819.2, GLA, DCAF11, ENSG00000270296, NDST4, BOLA1, AL132801.1, SLC30A5, GINM1, OIP5-AS1, LUZP1, CCDC8, HSPA2, PGK1, RHOH,
EPC1, CORO7, CFAP68, RAB11B-AS1, ENSG00000197536, ENSG00000281760, MAGEH1, ANGPTL1, LSM11, SLC16A4, ZBTB20, LDHA, PCBD2, ENSG00000261349, PRKAG2, AL596188.1, RAB11A, NSUN4, ATP6V1E2, LINC02303, C8G, SLC43A2, LRIG3, OLR1, AC084018.2,
ZPLD2P, SPATA17, LOC124902108, FAM228B, PAQR7, ENSG00000256987, ACTN4, ENSG00000196826, C19orf53, NAPA, CD300LB, ENSG00000276528, VPS26B, MAPK10, TLE3, ENSG00000169662, GLRX3, ENSG00000249253, RAB3D, STBD1, AL357033.3, DLL4, AMD1, LOC93429, PADI2,
ATP6V0A1, AL391863.2, TXNRD1, RN7SL738P, XRCC6, CSTF2T, SMG6, AGPAT1, ALKBH3-AS1, FAM111A, AC008759.3, ENSG00000205056, CHMP3-AS1, LOC101926907, PARP10, LINC00472, ZNF22-AS1, EMP3, LRRTM3, ATP6V1G2-DDX39B, CHKA, ENSG00000261439, AL121892.1, ARFGEF2, MNAT1,
NPDC1, BLTP2, EDA, BAIAP2, TAF1A, RNU2-2, ACOX3, CARS2, PDZD8, LINC01625, PYM1, ZFAND1, ENSG00000179038, SAXO3, RNA5S12, CPA4, SCAI, C2CD3, NELFE, TIMM44, LINC00240, HERC5, MCU, CYP2R1, PTPN12,
PER2, TMEM44, LINC02984, AC007686.2, LOC124901449, VARS1, ADPRHL1, PLA1A, SVOPL, SAT2, IFI27L2, PPM1D, DNAJC7, NDUFS2, ENSG00000223797, INTS5, TMEM214, PTAFR, ZNF833P, CD9, LINC02241, ENTPD5, LINC01873, ENSG00000266356, PPP6C,
CMTR1, DNMBP-AS1, TIMM10, GEN1, LINC02608, WDR89, HSF4, ELOVL7, CEP170P1, COPB2, LINC01585, RGS14, ENSG00000264668, IRF4, SMPX, FICD, EXOG, ZNF652, PPP4R3B-DT, CDIPT, LOC101927572, ENSG00000228065, AL358472.4, WDR48, ENSG00000235013,
AP1S2, LINC02331, ENSG00000267268, NHLRC2, ENSG00000269476, ENO1, RAB7A, CENPF, NTM-AS2, SLC4A2, AC134043.2, AP000547.3, WDR24, CDC25C, SLC66A2, TRAJ13, ATP5PB, ZNF485, SDSL, MSMO1, VAMP1, H3-3B, TCEANC2, BX323046.1, PLD1,
GLOD5, ATAD3B, DMTF1, RPL31P29, AL121820.2, LINC03014, UPK1A, ZHX3, PGAP4, LYSMD2, HEATR4, STK11IP, CDC50A, TOMM20, GTPBP6, HSPB6, CNDP2, SDHAF1, TDH, RPUSD1, BRK1, DBX2, COA6-AS1, APOM, MLLT3,
DNPH1, WNT3, COMMD7, AC005256.1, PCMTD1, MSANTD1, MBTPS2, LOC124900414, POFUT4, FAR1, KBTBD11-OT1, LINC00869, BARD1, AC090970.2, GSTO2, CALR3, KIF3C, LOC100422399, SPRYD3, APOBEC3H, TMED7-TICAM2, CIB1, NDUFS4, ACO2, LINC00668,
CAMKMT, ITPR1, EIF2B2, TMEM45B, CCDC80, RAD18, DUSP3, PRPF4, LGALS9, RPRM, ARMCX4, ENSG00000277563, TMEM9, SNRPD3, BANF1, CINP, ENSG00000205976, RPL37, ATOSB, DPY19L2P2, S1PR4, ISG15, RHOT2, NIPSNAP3A, ENSG00000267415,
PDLIM5, HYMAI, SLC8A3, ARMH1, OTX2, EXOC8, AMMECR1L, ZNF142, HERPUD1, ZC3H3, AL355297.2, BICRA-AS2, MAGEC1, PPP2R5A, UVSSA, ADGRD1, SLC25A39, TRIM68, ENSG00000274823, DACT3-AS1, CTSB, LINC02043, ENSG00000187172, CAP1, ENSG00000267395,
RNU7-55P, CTSH, LIPT2, ENSG00000223874, RN7SL121P, DPH2, ENSG00000280987, ENSG00000226005, SDHD, TEX11, ZNF280D, BIRC3, ABCA1, DENND4B, METTL25B, DUSP22, NPNT, SEC1P, STC2, MIR4425, RRAGC, UNC119, MIR5189, FOXN1, SNRPEP9,
SPINT1, TAGLN2, AC004832.4, AC078802.1, MCTS1, POLE, ENSG00000254887, NME1, ALG10, HSPA1A, AC018552.2, ZRANB2, ENSG00000251363, AC009403.2, STRN3, ENSG00000232104, IBA57-DT, RCOR1, CFLAR, ENSG00000214369, FLVCR2, ENSG00000271980, ZNF687, ENSG00000267265, RPSAP31,
BDKRB2, GPR132, AC068672.1, ENSG00000274086, RPL38, GANAB, SAR1A, ENSG00000256681, EFHC1, RCN2, ENSG00000169093, ARMCX5, ZBED5-AS1, PCNP, VPS29, WDR47, BTBD2, SUCLG1, IFT20, HOMEZ, FAM167A, SEM1, RCN1, SH3BGR, CLEC2D,
ZBTB10, CCDC107, MUS81, MYO18B, MIR301B, COPS8-DT, ZDHHC5, ENSG00000279865, LINC02223, AC095057.2, REPS2, YIF1A, ENSG00000268133, ZNF614, EIF3M, RN7SKP116, DNAJC14, ENSG00000228536, RBM6, HSPA4L, KIAA0513, ATXN7L3B, CA12, ENSG00000279114, RNU1-125P,
PAX6, TSC22D3, RNA5SP324, AL390760.1, RELCH, COMMD9, AP5Z1, SP110, PPP4R2, MSH5-SAPCD1, ZNF559-ZNF177, TCAF1, ENSG00000279140, ENSG00000255507, SH3TC2, PACC1, PINX1, GABRR1, NFATC4, MMADHC, FGFR3P6, PKD1, RNU1-6P, RWDD4, TMEM222,
CDKAL1, CSAG1, AC093904.1, LOC124904795, CLDN3, VDAC1P13, AC100791.1, ZNF362, AC017048.2, AL355870.1, BNIP3P23, RN7SL862P, CASTOR3P, KBTBD3, AC121761.2, ST20-MTHFS, C20orf204, STIM2, TMEM141, ZNF664, TLK2, SPCS3-AS1, AC137894.1, ARL14EPL, PSAPL1,
MYG1, RGS1, AL355076.2, SIGLEC6, PKNOX2-DT, MYH10, DCP1B, UGP2, MEIS1, ENSG00000270896, ENAH, ENSG00000260342, SLFN12L, MIR136, PRPS1, FOXN3, ITK, CTHRC1, RHCE, RBBP7, LINC02614, EFL1, EYA1, FTSJ1, LNPK,
PNPO, ENSG00000231251, VNN2, MTRF1, ENSG00000263370, CPSF2, RTP3, SYT12, ABHD17B, BST1, LOC124904154, MGAT1, JPH2, CRIP2, MIR1207, ENSG00000251537, FCER2, DIABLO, CEP131, C11orf24, PRKAB1-AS1, TNFRSF10C, LTN1, GMEB2, FIG4,
POP7, CAMTA1, GABPB2, ARHGEF17, SNX30-DT, LINC02443, INHBA, C17orf100, ATPAF1, PPDPF, CASP14, CLIC5, CCDC57, GALC, C19orf48P, SUPT20H, FXYD2, PDE8A, POLR2E, ACSS3, MIR4726, RBMS3, BICD2, PPARGC1A, ZPR1,
AC006460.1, CARNMT1, AMZ2P1, SMPD1, ZKSCAN4, B4GALT3, LYRM9, LINC01656, CYP4B1, DEXI, GCH1, C6orf52, PDE7A, TAP1, KC877392.1, MOGAT3, MRPL1, AC114956.1, ZC3H7A, LETMD1, ENSG00000268230, DNAI7, KIAA0586, C6orf141, DNAAF3,
SF3B6, JMJD8, TGIF1, PIK3CA, KIF23, TRIM45, PIH1D1, CAPN8, RNU6-1270P, MIR3122, AC012306.2, IL17D, LOC388282, MRPL32, PDZRN3, ENSG00000225857, HHAT, ENSG00000233170, EFNA5, PDIA3, CATIP, MIR7849, LOC105379311, ZSCAN32, GVINP1,
SERP1, RAD54B, CHRM1, MTHFD1, LOC107985579, CDC42SE1, CREG1, FIBP, ENSG00000215296, LNX2, KLHL18, AL356441.1, LAMTOR5-AS1, KIAA1586, CARD8, RPRD1B, AC011773.1, ATG12, MEF2A, MTIF3, XRRA1, AFG2B, AL031056.1, CD101, AC100778.2,
MYADM, PIGO-AS1, AC112484.1, AL353708.1, AL360012.1, MIR3928, LINC00937, ENSG00000279841, SNHG16, PPP4R4, UPRT, ENSG00000282732, LINC01647, ENSG00000272205, WDR91, NR2F1-AS1, LINC01582, DENND5B, BSG, LOC105371597, TRPS1, METTL26, ENSG00000269054, WDR45, SLC9A7,
LRRC23, BAIAP2-DT, EFCAB7, QRICH1, VAV3, ING5, RNFT1-DT, ZNF302, SFXN2, HCFC2, LPXN, ERGIC2, LINC02181, SH2D5, PATL1, PTRH1, ENSG00000267002, CEP164, MYCBPAP, WASHC3, P2RX6, CCDC63, TMEM129, DOK6, GPHRA,
LOC124904613, ENSG00000228350, MSC, SNHG29, HJV, GRAP2, SH3PXD2B, DCDC1, PTGES3L-AARSD1, CCDC85C, ENSG00000268750, ATP7B, SRRM1, ENSG00000258666, RPS18, DHX29, DGKZ, DCBLD2, ZNF776, NCS1, SPG21, ZNF165, VAMP4, ENSG00000251309, GDPD1,
ACTR3C, ADCY7, PGAP2, SKP2, ADTRP, EEF1G, NR3C2, ZCWPW2, COX14, RNU6-643P, CCNG1P1, VTRNA1-1, ANP32A, LANCL1, CDKL3, C2orf15, THAP9-AS1, C1orf21, DVL2, ENSG00000280426, SH3RF1, TMEM132A, SLC25A26, GDPGP1, GRPEL2,
ENSG00000227624, MARCHF10, DHCR7, MAP2K4, ADPRM, TCEAL5, ZNF286A, CDC42EP4, ANOS1, ENSG00000004866, LINC01168, FAM9B, ENSG00000228492, TATDN2, SHC4, FBRS, ARHGEF18, EMC6, SPAG7, PIGN, CDC45, ZC2HC1A, MYO15B, GCSAML, AC090510.3
